centriole
Arabidopsis thaliana, Gene Ontology annotations

A cellular organelle, found close to the nucleus in many eukaryotic cells, consisting of a small cylinder with microtubular walls, 300-500 nm long and 150-250 nm in diameter. It contains nine short, parallel, peripheral microtubular fibrils, each fibril consisting of one complete microtubule fused to two incomplete microtubules. Cells usually have two centrioles, lying at right angles to each other. At division, each pair of centrioles generates another pair and the twin pairs form the pole of the mitotic spindle.

Identifier: GO:0005814
Parent terms: is a intracellular membraneless organelle; part of microtubule organizing center
Aspect: cellular component
Evidence codes: IBA biological aspect of ancestor

Genes annotated directly (1):
- CEN2: is active in, IBA
